microRNA set: UBE2Q2
Species: Homo sapiens
Database: miEAA, miRTarBase mature

microRNAs (13):
hsa-miR-106b-5p, hsa-miR-15a-5p, hsa-miR-15b-5p, hsa-miR-16-5p, hsa-miR-17-5p, hsa-miR-195-5p, hsa-miR-20a-5p, hsa-miR-20b-5p, hsa-miR-32-5p, hsa-miR-331-3p, hsa-miR-519d-3p, hsa-miR-92b-3p, hsa-miR-93-5p
